GO term: uracil transmembrane transporter activity
Species: Rattus norvegicus
Database: Gene Ontology annotations
Description: Enables the transfer of uracil, 2,4-dioxopyrimidine, from one side of a membrane to the other.
Identifier: GO:0015210
Parent terms: is a pyrimidine nucleobase transmembrane transporter activity
Aspect: molecular function
Evidence codes: IEA electronic annotation; ISO sequence orthology; ISS sequence or structural similarity

Genes annotated directly (3):
- Slc29a1 (solute carrier family 29 member 1): enables, IEA; ISO
- Slc29a2 (solute carrier family 29 member 2): enables, ISS; ISO
- Slc29a3 (solute carrier family 29 member 3): enables, ISS; ISO
